Organism: Homo sapiens
Source: Harmonizome dataset GO Biological Process Annotations 2025
Set type: biological process
Association: gene-biological process associations from curated gene annotations
Measurement: association by literature curation

Genes (35):
ABCA7, ADIPOQ, APOC1, APOC2, APOC3, ARF6, CAV1, CD47, DYSF, EPHA3, FCGR2B, LGALS3, LILRB1, LRSAM1, MCTP1, MTMR2, NR1H2, NR1H3, PACSIN3, PICALM, PIP4P2, PLSCR1, PRKD1, PROM2, PRTN3,
RACK1, RNASE1, RUBCN, SCAMP5, SIRPA, SNX3, SNX33, SYT12, TLR2, UNC119

Set: negative regulation of endocytosis
Any process that stops, prevents, or reduces the frequency, rate or extent of endocytosis. (Gene Ontology, GO_0045806)
Link: http://amigo.geneontology.org/amigo/term/GO:0045806
